Organism: Gallus gallus
Source: Gene Ontology annotations
Aspect: biological process
Evidence codes: IEA electronic annotation

Genes annotated directly (1):
- PHOX2B (paired like homeobox 2b): involved in, IEA

Further genes annotated to more specific terms (5):
GDNF, PLXNA4, LOC101748577, ACKR3, NRP2

GO term: parasympathetic nervous system development
The process whose specific outcome is the progression of the parasympathetic nervous system over time, from its formation to the mature structure. The parasympathetic nervous system is one of the two divisions of the vertebrate autonomic nervous system. Parasympathetic nerves emerge cranially as pre ganglionic fibers from oculomotor, facial, glossopharyngeal and vagus and from the sacral region of the spinal cord. Most neurons are cholinergic and responses are mediated by muscarinic receptors. The parasympathetic system innervates, for example: salivary glands, thoracic and abdominal viscera, bladder and genitalia.
Identifier: GO:0048486
Parent terms: is a system development; is a animal gross anatomical part developmental process; part of autonomic nervous system development
Child terms with annotated genes: preganglionic parasympathetic fiber development (4); postganglionic parasympathetic fiber development (1)
